GLYR1
Homo sapiens, Harmonizome dataset Pathway Commons Protein-Protein Interactions

glyoxylate reductase 1 homolog (Arabidopsis).  (NCBI Entrez Gene Database, 84656)

Link: http://www.ncbi.nlm.nih.gov/gene/84656
Set type: interacting protein
Association: protein-protein associations from low-throughput or high-throughput protein-protein interaction data
Measurement: association by data aggregation

Genes (677):
GNAI1, CHMP2A, RPS6, KIF2A, HNRNPUL1, MAPKAPK3, TF, VPS35, DNM2, MYO1B, ARL8A, COPB1, RANGAP1, VPS18, SEC31A, RPL5, PPP4R3A, RPL22, UPF1, ATP5F1B, FGD4, ANXA11, GRB2, ELAVL1, ILF3,
RBM14, RNF2, SNF8, SNX13, SNX12, EXOC7, PLEKHF2, VAC14, MRPS9, SMC4, SKP1, EPB41L2, RBM28, RIMS1, RHOT1, SAR1A, PSEN1, RBM39, VPS36, LUZP2, SWAP70, SRRM1, RABL3, RHEB, EIF4G3,
EIF2B2, G3BP1, RAB21, PLEKHH1, TOP2A, MAPK1, ARHGEF10L, BLOC1S5, NCAPG, FLOT1, NRAS, EXOC1, HSPA1B, SCAMP1, CANX, GOLGA2, RAB3GAP1, TPX2, NUP50, RSU1, RRAS2, CCDC50, CHMP1A, HNRNPA1L2, GNL3,
RALB, RAB5B, STX5, DNAH2, GNB4, PLEK2, EIF2B4, EHD4, LMO7, RPS8, SUMO2, ALKBH7, HLA-C, PDS5B, GOSR1, VTA1, CKAP5, PPP1CB, HNRNPM, TLN1, SNX3, PTP4A1, UCHL3, DST, HSPA5,
TBL2, NUMA1, HOOK1, PITPNA, PPP2CA, TRIM24, PRKCD, MTOR, KLC4, JUP, ATP6V1C1, PTK2, URGCP, RABL6, RPLP0, TXLNA, CTNNB1, ARCN1, RACK1, GPRC5A, SRRM2, PLA2G4B, MYH14, CPNE1, TRIM28,
DDX27, ERLIN1, NSD3, PABPC1, RPS9, RAB17, RPL36, EIF2B3, MAPK8, UTP3, DDX3X, ZW10, PLEKHA5, CNN2, ACTN1, MIDEAS, HGS, SEPTIN10, SEC61A1, ARSB, SEC22B, CAB39, RPL3, SCFD2, ATG5,
CHMP5, RPS3A, DOCK6, CALR, VPS33B, DGKQ, GNB2, VAPA, FUS, EIF4A1, PLS1, RSL1D1, PLEKHA2, SEPTIN7, STAMBPL1, SRSF2, AP3D1, HNRNPA2B1, PIK3R1, UHRF1, NUDC, ANXA1, NUP153, EPS8, STX17,
ADAM10, CISD2, COG3, EWSR1, MOSPD2, LRCH4, RAB35, VPS4B, DOCK5, XPO7, RAB9A, EHD1, FTSJ3, EIF2D, RPS12, CLTC, SRSF7, MAP2K3, RPL18A, RAB5C, CFL1, NAT10, DIDO1, LIN7C, STAM,
VPS28, TFRC, RAP2B, SEPTIN2, ATG7, SCAMP3, CDC42BPB, ACTB, NIBAN2, SNX14, POP1, MYL6, EPB41L5, KIF1A, DIAPH1, ATP6V1A, MAD2L1, RAPGEF4, COMMD3, ADRM1, SEPTIN11, EXOC2, GIGYF2, AP2M1, SYNJ2BP,
PPP1R9B, ARF1, AIDA, CCND1, DYNC1I2, RPS15A, RPL4, LGMN, MYOF, TOM1, STXBP2, EXOC6, SLC25A5, GAA, SPECC1L, CAPRIN1, EIF4G1, LARP1, KIF20B, SYNE2, RPL7A, NPM1, HNRNPA0, VPS26A, CHMP1B,
PGAM5, STEAP3, THRAP3, PLA2G4A, ERGIC1, RPS4X, RHOT2, CDC42, GNAI2, EXOC4, DDX54, MYH9, SHB, ELMO3, RAB2A, RPS6KA5, GNAS, DNAJB11, EPS8L2, RINT1, RPL37A, MYBBP1A, CHD3, NAPG, VAMP7,
SYK, SEC23A, GOPC, ANXA4, GDI2, GNL2, EPHA2, SNPH, IQGAP1, TMED10, ANXA9, MAPK3, EED, SIGMAR1, DCTN3, ZWINT, RAB6A, NOP2, DHX9, ERLIN2, SCAMP2, TRIP12, OSBP, LGR5, VPS4A,
ANXA3, GSK3B, DDX50, FLNA, DYNC1H1, UBB, RBBP7, RPS23, KLC1, NSF, VAMP3, RPL13, PHB2, SEPTIN8, CDK1, RAB10, YTHDF2, WASF2, RRP12, RPL14, RPL23A, RPL8, PIN1, ANXA7, RSF1,
MAPK7, HDAC1, RALA, ATP9A, RAB13, TJP2, DNMBP, SEC61B, SMC2, SPTAN1, RPL36A, FLNB, STX4, DOCK1, SPTBN1, RPS20, BCLAF1, ABR, EIF2B1, STAG1, FNBP1L, AHNAK, INTS1, CSNK2A2, ARAP1,
VAMP8, ERGIC3, TM9SF1, STARD10, MAPK8IP3, RIF1, XPO4, UNC93B1, ANKRD11, GNA11, PDCD6, RBX1, SIRT7, TAP1, SEPTIN9, PDS5A, SNX2, VPS29, RUVBL1, EXOC5, BIN1, UBAP2L, DEK, TRRAP, WDR36,
DUSP3, HNRNPD, ATP6V1D, RAB23, PPM1A, HACD3, LYAR, NRBP1, SNX4, BCAP29, VIPAS39, VPS51, RAC1, SNRPD1, MKI67, AGK, DDX17, PLEKHA7, STOML2, PRKAG1, RACGAP1, ACTN4, HNRNPU, RPS14, PSIP1,
TRAPPC3, TJP1, USH1C, CADPS2, NOP56, ARL1, ZFYVE1, SRPK2, STX18, RPL19, EXOC8, AP1M2, SRSF1, MYO1C, STARD5, RPS26, U2AF2, ATP6V1G1, PPP1R7, TBC1D4, EP400, RPS2, DHX15, STX16, DBN1,
TOP2B, RPL13A, CDIPT, AIFM1, DYNC1LI2, RHOA, USP8, GNB1, TP53BP2, ZFPL1, RAB8A, FRMPD3, G3BP2, FMR1, RPL18, SNX5, DGKK, AKAP8, RPL15, RPN2, CACYBP, NSMCE3, RPL24, STAU1, CENPV,
VAPB, DDX5, STXBP3, PDCD4, HSPA8, COG4, ILKAP, VTI1A, ASPSCR1, CPNE3, UBTF, SMC3, BET1, RAN, ACTR3, KIFC1, KDM1A, ATP6V1B2, PLEKHG3, SNX1, EXOC3, HDAC2, HNRNPA3, BAZ1B, CDK5,
RPL27A, ESR1, SCYL2, LACTB, GTPBP4, ARL2, RPSA, PPP5C, EFTUD2, TRAPPC4, SRPK1, IQGAP2, RUVBL2, RPL36AL, CDC5L, HNRNPA1, MCM2, VPS37B, ACOT11, SLC25A33, COPG1, RPL11, TAP2, TOP1, AKT1S1,
RAB19, PRKDC, CDK4, RAB18, GEMIN4, PRP4K, PDCD6IP, ECSIT, ANXA5, RASL11A, BRI3BP, BCCIP, CNPY3, ACTC1, COPE, DDX18, DCTN2, UNC45A, ATP6V0C, STX3, SMAD4, HNRNPK, MARK2, PIK3C2B, STAT1,
DKC1, MAPRE1, PKN2, ATP6V0D1, KLC2, USP9X, RBMX, PRKAB1, CHD4, PITPNB, LRP10, LUC7L3, PLEC, RPL6, XPOT, TAGLN2, VPS33A, RTN3, IPCEF1, MAPK14, SLC30A9, BCAP31, RAB33B, ACAP2, VASP,
WASHC2A, COPZ1, LARP4, RAB11B, CLTA, MYO6, GRIPAP1, RAP1GDS1, STAT3, ACTR2, CTNND1, PPP1CA, MTDH, DDX21, RABAC1, TXLNG, RAB1A, UBC, ARL6IP1, USE1, AP2B1, HCFC1, EPS8L3, ILF2, ATAD3A,
AP2A1, SHOC2, RANBP17, DECR1, SMC1A, RPS3, CASK, SUMO1, IQGAP3, SNAP23, RPL17, HSPD1, VPS16, NUCLEOLIN, RPL7, HNRNPR, AP1G1, PHB1, RPS13, SCARB2, GOLIM4, SEL1L, SCFD1, HNRNPAB, EIF2B5,
CHP1, RPS16, KIF4A, PLIN3, DHX30, SCP2, STX12, TEC, GNAI3, ARHGAP8, RPS24, SRSF6, MAP2K4, BLOC1S6, SMAD2, HSPA9, NOP58, RMND1, RAP1A, ULK3, VAV2, ATP6V1E1, GBF1, YBX3, JAK1,
SACM1L, RAB7A, ARHGAP35, GSN, RANBP1, SFT2D3, CAPZB, RPL10, ANXA2, SUPT16H, LAMP1, GOLPH3, ATP6V1H, TCOF1, ARF4, ATM, ATP6V1C2, RABEP1, TNFAIP8, SDF4, CSNK1A1, RPN1, IST1, TLN2, PRKAR2A,
ZWILCH, RAB43, GOSR2, RAB14, KIF5B, BAZ1A, ASAH1, ANXA6, HNRNPF, PARP1, SUZ12, MVP, PRAF2, SEPTIN14, VPS25, RBBP4, MYO7B, OSBPL10, RAB5A, WASL, HTT, RPL10A, YBX1, COPB2, SGK3,
PELP1, PTPN1
